pericardium development (GO:0060039)
Homo sapiens, miEAA, GO Annotations indirect mature

microRNAs (37):
- hsa-miR-526b-3p
- hsa-miR-5011-5p
- hsa-miR-4664-5p
- hsa-miR-6737-5p
- hsa-miR-4799-5p
- hsa-miR-3609
- hsa-miR-190a-3p
- hsa-miR-342-5p
- hsa-miR-20a-5p
- hsa-miR-519d-3p
- hsa-miR-4463
- hsa-miR-450a-1-3p
- hsa-miR-17-5p
- hsa-miR-3924
- hsa-miR-93-5p
- hsa-miR-4263
- hsa-miR-7155-5p
- hsa-miR-6747-5p
- hsa-miR-106b-5p
- hsa-miR-6812-5p
- hsa-miR-6739-5p
- hsa-miR-1277-5p
- hsa-miR-335-5p
- hsa-miR-548ah-5p
- hsa-miR-106a-5p
- hsa-miR-20b-5p
- hsa-miR-6766-5p
- hsa-miR-608
- hsa-miR-576-5p
- hsa-miR-4651
- hsa-miR-6756-5p
- hsa-miR-3153
- hsa-miR-6733-5p
- hsa-miR-26b-5p
- hsa-miR-6819-5p
- hsa-miR-505-3p
- hsa-miR-106b-3p
